Organism: Rattus norvegicus
Source: Gene Ontology annotations
Aspect: molecular function
Evidence codes: IBA biological aspect of ancestor; IEA electronic annotation; ISO sequence orthology

Genes annotated directly (2):
- Slc35b1 (solute carrier family 35, member B1): enables, IBA
- Slc35d3 (solute carrier family 35, member D3): enables, IEA; ISO

GO term: UDP-glucose transmembrane transporter activity
Enables the transfer of a UDP-glucose from one side of a membrane to the other. UDP-glucose is a substance composed of glucose in glycosidic linkage with uridine diphosphate.
Identifier: GO:0005460
Parent terms: is a pyrimidine nucleotide-sugar transmembrane transporter activity
